# abnormal corpus callosum size

Organism: Rattus norvegicus
Source: Rat Genome Database, Mammalian Phenotype annotations

deviation from the average range of corpus callosum size compared to normal

Genes whose perturbation gives this phenotype (1):
- Csf1r (colony stimulating factor 1 receptor): PMID:33450391

Further genes annotated to more specific terms (1):
Tmem67

Identifier: MP:0020573
Parent terms: is a abnormal corpus callosum morphology
Child terms with annotated genes: decreased corpus callosum size (1)
